1-phosphatidylinositol-4-phosphate 3-kinase activity (GO:0035005)
Homo sapiens, miEAA, GO Annotations indirect mature

microRNAs (163):
hsa-let-7i-5p, hsa-miR-1-3p, hsa-miR-101-3p, hsa-miR-10a-5p, hsa-miR-10b-5p, hsa-miR-1207-3p, hsa-miR-1224-3p, hsa-miR-1236-3p, hsa-miR-124-3p, hsa-miR-125a-3p, hsa-miR-125a-5p, hsa-miR-125b-5p, hsa-miR-126-3p, hsa-miR-127-3p, hsa-miR-1277-5p, hsa-miR-128-3p, hsa-miR-130b-5p, hsa-miR-139-5p, hsa-miR-142-3p, hsa-miR-1470, hsa-miR-148b-3p, hsa-miR-150-5p, hsa-miR-155-5p, hsa-miR-15b-5p, hsa-miR-17-5p,
hsa-miR-182-5p, hsa-miR-186-3p, hsa-miR-190a-3p, hsa-miR-196b-5p, hsa-miR-199a-5p, hsa-miR-19a-3p, hsa-miR-203a-3p, hsa-miR-204-3p, hsa-miR-21-5p, hsa-miR-2114-5p, hsa-miR-2117, hsa-miR-212-5p, hsa-miR-218-1-3p, hsa-miR-218-5p, hsa-miR-22-3p, hsa-miR-25-3p, hsa-miR-25-5p, hsa-miR-26a-5p, hsa-miR-26b-5p, hsa-miR-27a-3p, hsa-miR-29b-3p, hsa-miR-302b-5p, hsa-miR-302d-5p, hsa-miR-30a-5p, hsa-miR-30b-5p,
hsa-miR-30c-5p, hsa-miR-30d-5p, hsa-miR-30e-5p, hsa-miR-3124-3p, hsa-miR-3163, hsa-miR-3192-5p, hsa-miR-32-5p, hsa-miR-329-3p, hsa-miR-335-5p, hsa-miR-34a-5p, hsa-miR-3613-3p, hsa-miR-362-3p, hsa-miR-362-5p, hsa-miR-3622a-3p, hsa-miR-3622b-3p, hsa-miR-363-3p, hsa-miR-367-3p, hsa-miR-3679-3p, hsa-miR-3689a-5p, hsa-miR-3689b-5p, hsa-miR-3689e, hsa-miR-3689f, hsa-miR-371a-5p, hsa-miR-371b-5p, hsa-miR-372-5p,
hsa-miR-373-3p, hsa-miR-373-5p, hsa-miR-375-3p, hsa-miR-378a-5p, hsa-miR-3934-5p, hsa-miR-3941, hsa-miR-3973, hsa-miR-410-3p, hsa-miR-422a, hsa-miR-4277, hsa-miR-4286, hsa-miR-4314, hsa-miR-4320, hsa-miR-4424, hsa-miR-4433a-3p, hsa-miR-4454, hsa-miR-4469, hsa-miR-4490, hsa-miR-4646-5p, hsa-miR-4667-3p, hsa-miR-4668-3p, hsa-miR-4672, hsa-miR-4679, hsa-miR-4682, hsa-miR-4690-3p,
hsa-miR-4747-5p, hsa-miR-4753-3p, hsa-miR-4757-5p, hsa-miR-4768-3p, hsa-miR-4774-5p, hsa-miR-4786-5p, hsa-miR-4789-3p, hsa-miR-4789-5p, hsa-miR-4795-5p, hsa-miR-483-3p, hsa-miR-490-5p, hsa-miR-500a-3p, hsa-miR-5011-5p, hsa-miR-511-3p, hsa-miR-518a-5p, hsa-miR-5196-5p, hsa-miR-520g-3p, hsa-miR-520h, hsa-miR-544a, hsa-miR-544b, hsa-miR-548a-3p, hsa-miR-548ao-5p, hsa-miR-548ar-3p, hsa-miR-548ax, hsa-miR-548az-3p,
hsa-miR-548c-3p, hsa-miR-548e-3p, hsa-miR-548f-3p, hsa-miR-548g-3p, hsa-miR-551b-5p, hsa-miR-5580-3p, hsa-miR-5582-3p, hsa-miR-5685, hsa-miR-582-5p, hsa-miR-603, hsa-miR-616-5p, hsa-miR-619-5p, hsa-miR-6506-5p, hsa-miR-6507-3p, hsa-miR-655-5p, hsa-miR-658, hsa-miR-663a, hsa-miR-6744-3p, hsa-miR-6765-3p, hsa-miR-6768-5p, hsa-miR-6778-3p, hsa-miR-6787-3p, hsa-miR-6790-3p, hsa-miR-6807-5p, hsa-miR-6809-3p,
hsa-miR-6813-3p, hsa-miR-6821-3p, hsa-miR-6830-5p, hsa-miR-6878-3p, hsa-miR-7-5p, hsa-miR-7151-5p, hsa-miR-7162-3p, hsa-miR-764, hsa-miR-8077, hsa-miR-8485, hsa-miR-877-3p, hsa-miR-92a-3p, hsa-miR-92b-3p
